Organism: Homo sapiens
Source: Harmonizome dataset Pathway Commons Protein-Protein Interactions
Set type: interacting protein
Association: protein-protein associations from low-throughput or high-throughput protein-protein interaction data
Measurement: association by data aggregation

Genes (16):
- CSNK2A1 (casein kinase 2 alpha 1)
- CSNK2A2 (casein kinase 2 alpha 2)
- CSNK2B (casein kinase 2 beta)
- CTNND1 (catenin delta 1)
- CTNND2 (catenin delta 2)
- EGFR (epidermal growth factor receptor)
- ERBB2 (erb-b2 receptor tyrosine kinase 2)
- ERBB3 (erb-b2 receptor tyrosine kinase 3)
- ERBB4 (erb-b2 receptor tyrosine kinase 4)
- FER (FER tyrosine kinase)
- FYN (FYN proto-oncogene, Src family tyrosine kinase)
- LYN (LYN proto-oncogene, Src family tyrosine kinase)
- MYO7A (myosin VIIA)
- PTPN1 (protein tyrosine phosphatase non-receptor type 1)
- SRC (SRC proto-oncogene, non-receptor tyrosine kinase)
- USH1C (USH1 protein network component harmonin)

Set: CDH23
cadherin-related 23. This gene is a member of the cadherin superfamily, whose genes encode calcium dependent cell-cell adhesion glycoproteins. The encoded protein is thought to be involved in stereocilia organization and hair bundle formation. The gene is located in a region containing the human deafness loci DFNB12 and USH1D. Usher syndrome 1D and nonsyndromic autosomal recessive deafness DFNB12 are caused by allelic mutations of this cadherin-like gene. Upregulation of this gene may also be associated with breast cancer. Alternative splice variants encoding different isoforms have been described. [provided by RefSeq, May 2013] (NCBI Entrez Gene Database, 64072)
Link: http://www.ncbi.nlm.nih.gov/gene/64072
